Deafness autosomal dominant nonsyndromic sensorineural 17
Homo sapiens, Enrichr library Rare Diseases AutoRIF Gene Lists

Set type: genes associated with a disease
Resource: https://amp.pharm.mssm.edu/geneshot/

Genes (10):
DIAPH1, ACTG1, TECTA, VIP, GJB2, GPI, DCPH1, SLC17A8, POU4F3, COCH
